Organism: Homo sapiens
Source: HGNC gene groups

Members (7):
GEMIN5, GEMIN4, GEMIN8, DDX20, GEMIN6, GEMIN7, GEMIN2

Gene group: Gemins (GEMIN)
References: PMID:20954180.
Identifier: HGNC group 1131
Parent terms: subgroup of SMN complex
